# Cockayne syndrome A

Organism: Rattus norvegicus
Source: Rat Genome Database disease ontology annotations
Evidence codes: ISO sequence orthology

A Cockayne syndrome that has material basis in homozygous or compound heterozygous mutation in the gene encoding the group 8 excision repair cross-complementing protein on chromosome 5q11.

Genes annotated directly (1):
- Ercc8 (ERCC excision repair 8, CSA ubiquitin ligase complex subunit): ISO from OMIM; ISO from ClinVar PMID:14661080; ISO PMID:16865293

Identifier: DOID:0080907
Synonyms: Cockayne syndrome, classical; Cockayne syndrome type 1; Cockayne syndrome type A; CSA; group A Cockayne syndrome; Type I Cockayne Syndrome
Parent terms: is a Cockayne syndrome
